Organism: Homo sapiens
Source: Probes & Drugs

Targets (4):
- CA1 (carbonic anhydrase 1): biochemical pActivity 7.68
- CA12 (carbonic anhydrase 12): biochemical pActivity 6.86
- CA2 (carbonic anhydrase 2): biochemical pActivity 8.64
- CA9 (carbonic anhydrase 9): biochemical pActivity 8.66

Compound: PD217568
